Relations of Homo sapiens GOLGA2P11 in curated interaction databases, through Pathway Commons

GOLGA2P11 interacts with MTUS2 (BioGRID) [PMID 25416956].